Phenotype: absent cranial vagina
Species: Mus musculus
Database: Mouse Genome Informatics, Mammalian Phenotype annotations of single-gene genotypes
Description: absence of the upper third of the female reproductive canal located between the uterus and the vulva, usually due to a developmental arrest or agenesis of the caudal Mullerian ducts
Identifier: MP:0009072
Synonyms: absent upper vagina
Parent terms: is a abnormal cranial vagina morphology

Genes whose perturbation gives this phenotype (2):
- Emx2 (empty spiracles homeobox 2): Emx2<tm1Sia>/Emx2<tm1Sia> PMID:9165114
- Wnt9b (WNT family member 9B): Wnt9b<tm1.1Amc>/Wnt9b<tm1.1Amc> PMID:16054034
